Phenotype: decreased RNA level during cellular response to iron ion starvation
Species: Schizosaccharomyces pombe
Database: PomBase single-locus phenotype annotations
Description: A cell phenotype observed in the vegetative growth phase of the life cycle in which the amount of RNA measured in a cell during a cellular response to iron ion starvation is lower than normal. Total RNA or a specific RNA may be affected.
Identifier: FYPO:0002042
Synonyms: decreased RNA level during cellular response to iron ion depletion; decreased RNA level during cellular response to iron ion deprivation; decreased RNA level during cellular response to iron ion starvation during vegetative growth; decreased RNA level during cellular response to iron starvation; decreased RNA level during iron ion starvation; decreased transcript level during cellular response to iron ion starvation
Parent terms: is a decreased RNA level during vegetative growth; is a altered RNA level during cellular response to iron ion starvation

Genes whose perturbation gives this phenotype (4):
- pho7 (transcription factor Pho1): pho7delta (deletion, transcript expression level) PMID:23231582
- grx4 (CIA machinery monothiol glutaredoxin Grx4): grx4delta (deletion, transcript expression level) PMID:23115244; grx4-C172S (amino_acid_mutation, Not assayed or wild type, transcript expression level) PMID:21531205; grx4+ (wild_type, Knockdown, transcript expression level) PMID:21531205
- fep1 (Fe-sensing transcription factor Fep1): fep1delta (deletion, transcript expression level) PMID:19915076
- fra2 (iron-sensor Fra2): fra2delta (deletion, transcript expression level) PMID:24897379
